Organism: Mus musculus (genes given as human orthologs)
Source: Harmonizome dataset Allen Brain Atlas Adult Mouse Brain Tissue Gene Expression Profiles
Set type: tissue
Association: gene-tissue associations by differential expression of gene across tissues
Measurement: gene expression by in situ hybridization

High expression (611):
JAK3, IGSF23, SUSD1, GAN, LRRC52, KLB, ATG3, OGDH, PLEKHM2, PRKDC, FOXR1, ABCA13, SAA2-SAA4, PGK1, ALDH5A1, DCAF11, LEMD3, OGDHL, MISO1, IDH3B, WDR35, AARD, RABGAP1, CSGALNACT2, METTL15,
ZNF106, DESI2, APOO, PTPRC, UCHL5, ACOT4, SLC22A23, TMEM61, IPO8, LIN52, ANKRD34B, DDX1, LRPPRC, ZC4H2, NEK9, MUL1, AQP1, KLF1, BICD1, MKKS, STARD9, PLEKHN1, DMAC2, CYP2S1, DGLUCY,
SMG8, INMT, CEP164, HYAL2, LRRC47, NDUFAF5, DLST, KBTBD3, ZNF704, MECR, PM20D1, LMNTD2, CYP7A1, RABEP1, DYNLT3, RPS27A, APOL2, ACAD9, PCOLCE2, NRL, MAP3K4, MIX23, AP3B2, TMTC3, ENPP4,
ADAMTSL4, UQCR10, DDX11, NSRP1, GPX2, NDUFAF7, CAPN15, ATP13A2, ODR4, TAF1B, STIP1, BOLA1, SCAPER, SCARF2, MAP2K7, ATG2A, ATP5F1C, NDUFS1, C8G, FOXO4, OSGIN2, OTC, TRPM7, FBXO7, ING1,
RP1, DDX49, HELQ, PARG, LRRCC1, GPBP1L1, NAGLU, FNDC5, AZGP1, SHCBP1L, HAGHL, PSMD1, CCDC43, FANCA, SRP68, ITPKB, PRDX5, ALDOA, GLS2, OXLD1, TRAT1, GAL3ST2, HERPUD1, KLHDC2, RECQL4,
LIPT2, PIP5KL1, DNAJA2, PLEKHS1, ANKS1A, FKBP2, CS, MROH1, MDH1, PHKG2, IFNG, IFNLR1, PSMC1, SLC25A39, R3HDML, TRAPPC8, DDX59, MCM8, GAS2L1, DHX37, NOX1, STAB2, GGA3, TTLL7, TRIM66,
SF3B2, PPHLN1, AIP, TYMP, FAM174A, USP8, MSGN1, UCP3, MPHOSPH8, FAIM2, CRISP1, UHMK1, ANGPTL6, LAMB1, NELFB, KLHL9, ISCA2, SLC35B3, IPMK, LAMA1, SLC22A15, C16orf86, PLBD2, C1orf146, GLYCTK,
PDZD7, CIAPIN1, SNAP47, TC2N, AUH, PHOX2A, GNAI3, TMEM253, NDUFS8, CHCHD7, ATG14, NDUFA10, KCND1, MRPL34, DENR, WDR73, SLC25A25, TYW3, DIP2C, MKNK2, MFSD12, ZBTB49, PRPF18, MRPS25, TPCN2,
PROX2, CSRP2, PSMF1, NDUFA5, TMEM252, SUDS3, MSH3, PRR32, KAT5, GSPT1, PHB1, COQ3, MPC2, YPEL4, TRIM7, HMOX1, C1QBP, MAST2, SMAD1, TTN, EIF2A, KRT73, ALDH7A1, SH2D1B, PPTC7,
HSPA4L, NT5C3B, GPATCH11, IBTK, MARK1, FASTKD3, ESRRG, RAVER1, DGKQ, WDR70, LAMTOR2, PKD2L1, CPEB2, BABAM1, SLC25A33, ACY3, SLC25A36, TBC1D15, BOD1L1, CLN8, ATP5MG, MIER3, ABCC8, OPA1, TTC39B,
ACBD4, C4orf51, CLPTM1, SPOCK2, WARS1, DECR2, THOC5, KLHL12, LGI3, CORO6, ADPRH, UBFD1, ALDH2, SMIM23, ZNF398, CCDC90B, FOXA3, COL11A2, CATSPER2, ELP1, SLC15A4, ZNF329, POLDIP3, GLRX3, RNF212,
RIT2, ZNF341, KPNB1, CLUH, H2AZ2, PIGX, ZNF326, SMAP2, SH2D3C, TUBB1, PRMT9, CA5A, MMEL1, TADA2B, TGFB2, TMEM192, VDAC1, KCNA3, ARHGAP29, BEND3, LOC100505478, RRN3, LIMD1, KYAT3, ENY2,
OAT, PNPO, TNS1, PATJ, NICN1, DEXI, EIF3J, ITGB2, TMEM250, CHM, GAS6, VSIG10, MKRN2OS, GOT1, CCDC61, SNAP23, SAE1, ZNF112, NDUFB10, CUL4B, INHBA, KDM5D, TBX15, PCDH9, COG7,
SELENOO, CDC5L, TTC38, EPG5, CYP4F2, PRLHR, PLEKHH2, TBC1D9, PIK3CB, KCNJ11, PAX4, PLEKHG3, PPP2R3C, SH3TC1, PGP, MITF, GTF2E1, MFN2, EXOSC1, PCDHB1, CEPT1, C12orf56, DMBX1, GIMAP1-GIMAP5, COG6,
ZNF142, KCP, NAPB, NKPD1, STRA13, ABHD10, TMEM139, MREG, PLEKHG4, MPP4, PLSCR5, VPS35L, KCNAB3, ARHGEF10L, SUPT3H, CABP7, TANGO6, PRKAA1, RIC3, STEAP2, KLC4, CNST, LARP6, DIS3L, EIF3H,
CCDC174, XPO6, MGAT4B, HDHD3, DUSP28, FAM81B, TEX55, AIFM2, AMIGO1, IL12RB2, SCX, NUS1, AK3, NODAL, PDE7A, KLHL29, KCNH2, TXLNG, RND2, KL, CLSTN2, UQCRFS1, FHOD3, KIFC3, REL,
ACAD8, ATP6AP2, SRSF9, IPO4, EMB, MOB4, ERVFRD-1, CFAP97, TKTL2, COG5, ELAPOR2, ENO1, ATXN7L3, MRPS6, SRP19, ASB14, TLR8, RIDA, SAMD15, UROD, STRA6, GKAP1, TTC34, MAP1LC3A, ELAVL1,
DCAF8, FAU, RIPPLY2, TAAR9, ZKSCAN5, TAFAZZIN, VSIG1, PDCD2L, LRRC3C, SUCLA2, FOXI2, KLHDC9, CA13, INSC, ABHD12, TINAG, ZNF585A, NKRF, FANCM, DHX29, SAMM50, AQP11, SOSTDC1, TTR, CDC50A,
CA14, C16orf90, DSC2, OVCA2, LRRC71, OR10Q1, NSDHL, ARMCX5, KCNA7, ACBD5, ZNF597, OLIG3, SNN, ELOVL7, TOP3B, NDUFAF2, TP53INP2, KRT18, C6orf118, UBE2D2, CD69, CLTC, SSBP3, IVD, UCK1,
GTF2F1, HADHB, MID1, UBE2R2, ARHGEF11, VEGFD, OCA2, UQCRHL, ATRIP, RUSF1, RPUSD4, PPY, NLRP12, RUVBL1, STX12, DDX52, TAF6, HECTD1, MGAT5, SPOUT1, LY75, ANGPT4, PTCD2, NIT1, DNMT3B,
PLCL1, MCM9, ATP8B1, RPS17, KLRD1, KPLCE, SAMD10, TFRC, WFIKKN1, HFE, GHR, ATXN10, PAQR4, RMDN3, NRBP1, TM2D2, LRRC59, CDR2, SLC60A2, HNRNPA2B1, F5, OR8D4, SDAD1, SLC25A3, SLC39A13,
ADGRV1, KIAA2013, TMEM169, CLK2, EIF4G3, MRPL10, CCNO, DPYSL2, MLF1, TPP2, STK11, ADAMTS17, EBAG9, HIGD2A, CLEC4F, SNX14, GAB1, KIF5A, TRIM37, XIRP1, IFTAP, ATG9B, GOLGB1, TRAP1, NDUFB5,
NDUFB8, MIA2, SLC4A8, CHCHD10, STX17, POLG, COQ6, SLC22A17, RASSF4, ZBTB4, SRP54, SEMA3A, ARL5A, IDH3G, RNF6, USP34, AMPD1, SUPT16H, NCKIPSD, RABAC1, LY6G6C, SAT2, PIKFYVE, LCN10, PDCL3,
EME1, EXOC6B, POLR3K, PPP2R1B, POLDIP2, SEC23A, DNAJC27, IKBKG, MSX1, TMEM69, FASTKD2, PLEKHG2, LAPTM4A, DMXL1, SLC24A5, SLC25A11, TPD52L2, IL6R, MAP4K2, KLK14, GORASP2, GATA1, GADD45GIP1, ZYG11A, TAS2R38,
SLC24A2, COL8A1, YRDC, VRTN, RLIM, NANOS3, FANCD2OS, SNX27, SIPA1L2, LSP1, OR51E1

Low expression (387):
SERPINA1 RNF2 METAP2 APPBP2 TMEM144 HOXC12 RNPC3 XPO1 VSIR F2RL1 MGAT1 DAB1 RAD54B PRMT2IP MISP E2F1 HSD17B4 LHX2 SNX24 NOX4 SSU72 DHRS11 CDCA3 LAP3 TTC8
SSX2IP FIGLA RPAP2 HBS1L MTMR9 MTERF4 SIRPB1 BTBD3 GTF2E2 EPN2 SKA2 ARHGAP17 NXNL1 ARHGEF2 RCC1 THAP1 DOK3 PELI1 MOV10 PLPPR5 NOP16 POU2F1 IL18R1 PCDHGA12 DHFR
ACO1 MANSC4 ANAPC16 EIF3M DSG1 KCNH5 TRPM1 RNF144B RP1L1 MED29 NR4A1 CBX2 MATN1 EVA1C CBR3 GCH1 SMC5 NEUROD4 PLA2G15 SPATA32 NCAPH KMT5C NABP2 BSND MIMS2
EXOC3L4 PUM1 SHTN1 UCMA FGD6 FGG VPS37C BNC1 ZNF22 TLCD4 TRAF1 KLK12 AMBN HS3ST1 GJB5 CDC42EP1 DNASE1L3 GIN1 GLOD4 CHST4 SPTLC3 NATD1 SELL RHEBL1 IL2RB
ZMAT5 RFC3 SCN5A LRRC18 EFNA5 NUP88 BRINP1 P3H3 SLC17A9 SNX11 ALAS1 CHST6 TSPAN14 KRAS GRPR SMC4 TUBG2 NUDT21 SH3BP2 DGKG ARG1 SPATA2L TOMM6 SLC1A2 POLR2H
SYPL2 SPIC RARS2 EXTL3 GFPT2 ERLEC1 CRY2 ZSWIM1 TLE3 B3GNT3 THOC2 INPP1 LSM11 GNMT SNU13 SLC14A2 ZSCAN20 MORC1 TENM4 AUP1 PRKCZ TMCC3 DPF1 RPL11 CYRIA
TGFB1I1 ESM1 BRD3 KDM3A POLR1G KIF4A SERPINI2 TSPAN10 FBH1 ETV4 CDCA5 KLHL10 DGKK SLC30A4 MUC15 LRRC25 FUBP1 GAB3 BKGD LECT2 NFIX CINP NARS2 ENOX1 CUL2
MYOZ1 STAT5B CLDN8 RCAN1 SNRNP70 PLOD2 GPR39 SGCE SERPINB13 HRAS MICAL2 PPP1R9B AVP SLC3A1 CCDC77 VMA22 LRRC26 YIPF5 VMAC DUOXA1 DDAH1 TRHDE ST8SIA6 SLC16A11 KCNJ6
NPY GSC CHRNB2 SQOR GPR26 PLB1 HTRA1 SPP2 ECT2 OR2T8 ZBTB33 REEP3 VASH1 DDX39B SGCZ SSRP1 LRRC40 HABP2 APBB1IP DCAF12 STMN4 RGMB DYNC1LI1 AIPL1 ADA
MAN1C1 HACD2 THAP2 PFAS ELMO2 ZMYND11 PLEKHG5 TRIB2 PLK4 LRRC42 TRDN CASP4 ITGB7 VAX1 CDH4 SYT5 CALML5 CDK19 TOP2A SPINDOC GCK ANGPT2 PIK3R6 TNRC18 CNGA2
EMC3 PDE6A CA4 ARAF RPS6KB1 ARSI RBM11 VTI1B GNAO1 SSH3 ADAT1 LINGO1 RTP4 UHRF1 ITPRID1 TMBIM6 RAD51AP1 MFAP2 EFCAB6 TBC1D10A AP5M1 UQCC4 LYSMD4 SPINK1 PCDHA7
GABRA4 S100G CD68 ELL FERMT1 FBP2 KCNK16 CPT1B ERBB2 RNASE4 GET4 IFT57 GABRB2 MIOS PRPF19 PADI6 NNMT CCSAP SERPINA10 CD300E LHX6 CCDC59 ADAT2 ALKBH4 SUN5
SENP3 PLXNC1 KCNK10 LYRM2 HP MYO1G GOLGA7 SECISBP2L PHF23 C3AR1 BHLHA9 OR13D1 SRPX2 TMC8 CACNG3 SDS P2RX7 SLC9A9 RORB FBXL6 PRSS46P DNASE1 RSBN1 RNF180 SMTNL1
SUGP2 MTPN HNRNPU OR10S1 CD5 CDKL5 FGD2 KLF15 CZIB CRTC2 TRPC4 EIF3B RGR LYZL1 RNASEK CCDC169 WDR5 MUC13 ARPP21 CSN3 XRCC2 ARHGAP28 EEPD1 B3GALNT1 AQP3
MYT1L PAN3 EIF4EBP2 PRKAG2 SLTM CHCHD6 CDPF1 SLC66A1 FAT4 LIPG UCN3 ARG2 NUMB PRSS23 FAM133B DHCR7 FXYD7 TBC1D16 SI KANSL1 PROZ BHLHA15 DAB2IP RNF122 USP24
CCIN G6PC2 MTG2 MYPN CSTF3 NR3C1 BCL11B CGA PACRGL SSR3 MCOLN2 ITM2B

Set: r6 part of parvocellular medial vestibular nucleus
